Organism: Homo sapiens
Source: Harmonizome dataset PFOCR Pathway Figure Associations 2023
Set type: pathway

Genes (27):
- IFI6 (interferon alpha inducible protein 6)
- MX1 (MX dynamin like GTPase 1)
- MX2 (MX dynamin like GTPase 2)
- PIAS1 (protein inhibitor of activated STAT 1)
- IFNA16 (interferon alpha 16)
- STAT1 (signal transducer and activator of transcription 1)
- IFIH1 (interferon induced with helicase C domain 1)
- GBP2 (guanylate binding protein 2)
- IFITM1 (interferon induced transmembrane protein 1)
- IFNA2 (interferon alpha 2)
- ISG20 (interferon stimulated exonuclease gene 20)
- IRF1 (interferon regulatory factor 1)
- PSMB8 (proteasome 20S subunit beta 8)
- IFITM2 (interferon induced transmembrane protein 2)
- IFNG (interferon gamma)
- IFNA1 (interferon alpha 1)
- IFNA14 (interferon alpha 14)
- STAT2 (signal transducer and activator of transcription 2)
- IFNW1 (interferon omega 1)
- IFNA7 (interferon alpha 7)
- IFNA10 (interferon alpha 10)
- IFI30 (IFI30 lysosomal thiol reductase)
- IFIT1 (interferon induced protein with tetratricopeptide repeats 1)
- IL6 (interleukin 6)
- ISG15 (ISG15 ubiquitin like modifier)
- STAT4 (signal transducer and activator of transcription 4)
- GBP1 (guanylate binding protein 1)

Set: PMC3136489__F7
Pathways Activated during Human Asthma Exacerbation as Revealed by Gene Expression Patterns in Blood (Pathway Figure Optical Character Recognition, )
Study: PMC3136489
Link: https://pfocr.wikipathways.org/figures/PMC3136489__F7.html
